Gene list: DUXA
Species: Homo sapiens
Database: Harmonizome dataset JASPAR Predicted Human Transcription Factor Targets 2025
Link: https://ncbi.nlm.nih.gov/gene/503835
Set type: transcription factor
Association: target gene-transcription factor associations predicted using known transcription factor binding site motifs
Measurement: association by computational motif search

Genes (2500):
AKAP17A, H4C15, H3C7, GYPE, OR8U1, GYG2, PRR23D2, CYLC2, DMAC1, PRR20E, OR4F17, VPS72, KLB, PP2D1, OR8I2, CD200R1, BPNT1, MTO1, CGAS, COPS5, ANKFN1, API5, LINC02762, FGB, OR4Q3,
ZDHHC4, GOLGA8T, GOLGA8H, GYPB, ATP5MGL, DCAF8L2, DGKB, PCDHA11, TLCD3B, XPOT, TERF2, TECRL, GMNC, ALG13, MRPL50, TEX50, OR2L5, FPR1, ODAM, ENTHD1, GOLGA8J, GALNTL5, PNKD, SLCO1B1, HEBP2,
OR4K2, PFAS, KDM4F, CLDN23, FKBP7, FABP9, DNAI7, SLC39A13-AS1, HTN1, OR8H1, OMD, SCHIP1, CTR9, MMP12, TFEC, ABCA10, LSM6, SMARCAD1, CFAP46, TMEM156, ZNF136, OR1B1, RFPL4AL1, DOT1L, RFPL4A,
ANXA9, ACER3, TTC1, DRC2, GOLGA8N, CD160, UBE2E3, TRIM15, RB1CC1, SKAP2, SPMIP10, HTN3, BRIX1, SPATS2L, OR10Z1, CR2, CPA5, RRAGB, TMPRSS15, MACC1, MED21, TRIB3, MRPL37, TSPAN19, LRRIQ1,
ZNF620, ZNF619, CLDN6, DLC1, TM4SF5, OR5D13, KLRC4-KLRK1, ABCA9, MBNL2, KYNU, DEFB114, CDH19, RGS21, CXCL11, IMPG1, ARSG, ETFRF1, CPAMD8, FABP2, RGS18, ADH7, RNASE9, CSF2RB, IFI44L, ZFP69,
OR51A7, AFM, PIK3C2G, GFRA1, MEI4, SELENOI, NYAP2, OR13G1, CXCL10, PCDHA4, SUMO4, PDK4, OR2L2, FAM240A, ATF7, KDSR-DT, HTR3E, GABRA1, ST3GAL4, HTR1F, COQ10A, SLCO1B3, FAR1, SLC26A7, RBM44,
RNF114, PKD1L2, ABCA6, OR52N4, TRIM49D2, OR4N5, OR10AG1, IL15, DDI2, HEPN1, PCDHA8, PRAMEF26, FCER1A, GLYAT, TRPA1, TRIM48, FASLG, PCDHGA5, SERPINA9, AKR1C1, CFAP126, OR5L1, UBN2, FAM181A, HECA,
ALG10B, RPL4, OSTN, N4BP1, NPVF, OR6C6, OR2L3, GXYLT2, TMLHE, P2RY12, ENAM, OR4S2, JCHAIN, THSD1, GPR65, ACSM2A, TARP, RBMS3, CFH, HTR2B, BCHE, RBMXL2, TMEM212, LPA, GIMD1,
CYP7A1, ZNF175, APOH, SERPINB3, DEFB112, IBSP, TNIP3, KRTAP19-6, OR4E2, DSCAM, HLA-G, GNAT3, BUB1B-PAK6, CEACAM21, PCDHGA10, EIF2S3B, FNDC7, THBS2, TRIP4, PCLAF, OR6C3, TRIM13, ESD, MLST8, MUC4,
DUS2, CLEC17A, TRIM23, ULBP2, OR6C74, SPDYE8, SNRNP70, SMIM10, LYG2, KRTAP2-2, DEFB119, EFCAB3, SUCNR1, SSU72L6, RFC3, OR5L2, ARHGAP15, CCDC54, METAP2, TRIM43, IL9, CYLC1, GABRA2, CRIPT, OR4K14,
TM6SF1, UGT2B10, ADAM20, MFN1, NFKBIZ, PLGLB1, NEUROD6, CYP4X1, CD101, FBXO28, CLEC10A, OR4K17, OR2A2, NME9, IFNA14, OR4P4, OR2AJ1, OR10A7, ZSCAN9, GLMN, PACRG, GLB1L3, SLC22A9, BICRAL, CCDC172,
DPPA2, OR10W1, PTRH2, TRPS1, SNRNP48, PMEL, EYS, SSU72L5, TMEM225B, IFNA8, ARHGEF10, ICOS, SMR3A, LECT2, PCDHA10, CCR2, FBXW10, IFNA16, IRF1, SRBD1, OR2M3, OR4K15, OR2G6, OR9K2, PCDHA5,
SPX, XIRP2, OR1C1, OR4M2B, ATP5PB, SLC19A3, NPIPB5, TM4SF4, OR10A3, MYO1H, LRRC70, LIPH, TAS2R50, GABRG1, OR4C6, OR2F1, BRIP1, GUCA1C, MPV17L, STX19, OVCH2, PCDHGA9, PKD2L2, FIBIN, SRPK2,
LRRC69, SLC5A12, MYZAP, SSBP1, INSL5, GPRC6A, TTC21B, OPRPN, SIAE, FBF1, PCDHGA3, UTP14C, PMPCB, STATH, SLITRK6, SSR3, SPATA9, OR5T2, SPTA1, STAP1, IFI27L2, PPP1R15A, FANCD2, DEFB107B, CLEC7A,
RYR1, ZNF675, MCTS1, SDHAF1, PCDHB5, TMEM202, TRAPPC3L, KLHL41, NDUFS4, LY6G6F, PORCN, PCDHA2, SLC7A13, LRRK2, OR1R1, IL10RB, CHMP7, MBD3L5, MAGEA8, RBM7, MRNIP, CDC14A, BMP4, UBXN8, SPAST,
GRID2, XAGE2, TULP2, IZUMO2, SMYD1, SCYL2, NR5A2, ABCB1, TMEM39B, STX11, ANKRD1, UHMK1, PCDHGB7, EYA4, SSU72L3, RPGRIP1, FAM229B, CGGBP1, OR4A47, SGF29, COL28A1, OSTC, KIF3B, ECM2, PELI2,
OR2G3, INIP, KIAA0408, DSG1, WDPCP, OR5H15, ZC3HAV1, PABIR1, ATP6V0D2, MYH8, BAALC, RPL23A, RAB34, FDCSP, TERB2, RAB37, CNKSR2, EIF3C, UGT2B28, SRSF8, MC2R, DNM3, RBAK-RBAKDN, ARMCX3, PCDHB1,
TMIGD3, HTR3B, SERF1A, SERF1B, REXO5, ANK2, TCEAL1, MAT2B, JADE3, DNAJC8, TAF1B, SDC2, VSIG1, OPN3, SH3YL1, OR4C46, IFNA7, RRH, CTAGE8, SULT1E1, SLU7, MYOZ2, HNRNPA1L2, GOLGA8B, CAPN13,
TMEM52B, OR3A1, CPA4, TMPRSS11D, ANKRD30B, GKN2, SYT1, ASAH2B, RNF7, RNASE3, CATSPERB, ZNF546, DSG4, ST6GALNAC5, RPA3, OTOG, HLA-DQB2, PCDHA9, MSANTD5, GPR141, AMTN, EVI2B, PLSCR5, HRNR, OR2T11,
CABIN1, GGA2, SCG2, FPGT-TNNI3K, ABCE1, COX16, ARHGAP33, PCDHB11, SCN3A, KCNMB3, NFKBIE, ADPRH, ZNF189, FMO4, CAMLG, DNAAF4, ADH1B, ZYG11A, PRAMEF1, PRAMEF2, C8A, WDR41, TLR1, CTLA4, MYH4,
NRP2, KRT20, IFNE, GRAMD2B, OR4B1, ASB15, TRPC1, PPT2, NPFFR2, ELMOD3, LIX1, SRD5A3, OR5AS1, RHOD, CDADC1, OR4F15, TAFA4, LYRM9, LRRC37A2, DEUP1, OR4L1, OR2K2, SCG5, POLR2G, RGS1,
UNC45B, FKBP1C, PNLIP, DDX60L, LRRC19, DEFB105B, ESR2, A1CF, IL17F, LURAP1L, AICDA, PLPP6, ROS1, RPTOR, TH, GSTA1, DAOA, TGFBR1, GSTA5, OR2B6, FSHB, SLC25A46, PITRM1, C1GALT1, GFRAL,
JCAD, HECTD2, AGXT, MTRFR, AREG, GNE, ATMIN, OR5T1, ASIC2, ZSCAN26, PTHLH, OR51F2, PAGE2, MAGEB1, RPL21, ZMPSTE24, CSN1S1, BMX, MYH13, SPINK1, RXFP2, ART4, NANS, CDC73, PAPOLG,
IL22RA2, TRIM51, OR11H1, OR11H12, ISY1-RAB43, CCDC116, RBM33-DT, SMCO3, MEF2C, EDA, TMEM98, PFDN4, MOCS2, HGD, FGF12, MARS2, CREB5, ZIM3, MYL7, HSF2, IL13RA1, POT1, RPL11, PRAMEF7, CP,
TPCN1, DRC10, TRIM49C, GPR22, IFNK, SPINK7, SLC15A5, G6PC1, NFIA, OPALIN, ARMH3, KLHL8, MAPRE2, DCT, TAF11L12, PPP1R10, ARL4D, MTFP1, ZNF280A, TBR1, TMPRSS11F, FLG2, POLR3B, ANGPTL1, SNX2,
TAS2R39, PDE8B, CES5A, SLC22A10, SPATA31G1, HLA-DQA2, H2BN1, GOLGA7B, MIA3, GLRA3, PTPRU, ZNF75A, PCDHA6, DSPP, DEFB134, SMLR1, BOLL, ZNF677, ZNF561, SMR3B, OR4K13, OR8U3, DRICH1, PEX11G, RBL1,
LONP2, IL20RB, ICE1, DEFA5, GALNTL6, SYNPR, ZNF114, POSTN, KRTAP19-3, SKA1, COLEC10, CXCL13, ZNF705G, HSFY2, APBB1IP, TTC23, POP5, MYH2, EXOC3L1, EXOC1, CENPI, CALD1, ZNF879, THSD4, NUP35,
RPP14, HTD2, SNTN, ATXN7L3B, OR10K2, KRTAP20-2, ARMCX1, NOX3, PMCH, TRIM55, TRPM8, TRIM51G, PCDHGA7, OR8K3, NPIPA5, GPR82, ADGRL2, ZNF208, KLRC2, SLC10A5, LRRC37A3, SPMIP7, OR1I1, OR56A1, CLDN12,
KDM2B, KCNU1, CFAP299, OR9H1, EVA1A, NEO1, KRT28, MOGAT1, OR4C45, MMP7, CCDC198, L3MBTL1, MACF1, COL4A2, GULP1, TAGLN3, GLYATL1B, CPE, HSD17B4, VAPB, PCDHB16, FAM47E-STBD1, MRPS30, LAIR2, ARHGEF7,
EHHADH, MYRFL, CRIPTO3, OR8H2, FOXR1, IFIT5, MYO16, NOL11, FAM227B, PCDHGB2, DEFB130A, NAP1L5, DNASE2B, DTX3L, POLR2D, IL2, RPA4, COX7A2, OR2T8, DHX30, LEKR1, SNX12, ZC2HC1B, LMNTD1, SYNJ2BP-COX16,
CFHR5, CYTIP, RPL15, FANCL, IFNA17, ATP6V1G3, ZNF880, CRADD, DEFB131A, AGR3, IDO1, EHF, ZCCHC13, GSTM5, TNFSF18, CUBN, ARHGEF33, CCDC70, STS, UBE2NL, C1QTNF1, ADRA1B, MS4A1, PNLIPRP3, OR8K5,
PRL, IFNA1, HVCN1, IL1A, OR6F1, PLG, ADCK1, PLGLB2, CLTA, TREML4, KANSL1, TTR, CAPSL, POLR1E, SLC22A1, KLRK1, SCYGR2, OR6K6, SPRY1, RANGRF, KRTAP19-4, DTX2, RIMBP2, CDKL4, SH3RF2,
BORCS7, RGPD1, DEFB113, AFF1, SERPINB4, AARSD1, AMY2B, SKA3, DEFB4B, DCBLD1, CD3E, OLR1, IL36RN, STAB2, HTR1E, MGAT4C, TMED6, APOL3, ASB11, PTPN13, TAC4, MUC5AC, TSG101, AASDHPPT, OR8H3,
ERMP1, C6orf89, PERP, PRPF38A, BCAS2, EXO5, PKN2, CLRN3, H2BC4, POLR1A, BBOX1, UGT2A1, ZNF627, ELOF1, SULT2B1, OR5D14, DMRTB1, RFESD, MIER3, PGAP1, SPDYA, OR5V1, ZNF536, SEPTIN14, ARMC1,
COL10A1, PLBD2, WFDC11, OR4Q2, CRLF2, NREP, FAM110B, TRPC6, OR2AG1, ZNG1F, MRPL48, PFKFB2, OR6C75, PLEKHG7, STRADB, ADH1A, PTPRC, LDLRAD2, DPYD, INSL4, AMPD1, KIAA1210, PPP2R3B, STRIT1, OR4M1,
KCNJ16, AGFG2, CCR6, QRSL1, RTN4IP1, NEB, RWDD1, SOSTDC1, MUC7, CD2, ZDHHC2, CMKLR2, SLCO1B3-SLCO1B7, TRIM22, OR10G7, LDHD, PPP1R3A, OR52E1, FAM184A, OR5K4, OR10A2, EMC1, REDIC1, CEP128, CRB1,
PRKCH, RNF10, HOXD4, VN1R5, MYCT1, IGFL2, UGT2B15, LIPI, CRISP2, SPATS2, EPYC, CLCA4, ZACN, STAM, NAALADL2, ITGA10, SRFBP1, RBP3, ASB14, OR5AR1, AGTR2, MINDY4B, MARCHF2, NDST4, CNGB3,
OR5D18, SSMEM1, NPRL3, CARD18, CLCA2, CTIF, ZDHHC13, MCU, TDRD15, ZFAND2B, FANCC, ZNF260, SULT1B1, LRRFIP2, MGME1, B4GALNT3, OR13A1, WDR49, ARSH, SWT1, PMF1-BGLAP, SPARCL1, PARP15, DGUOK, CDK7,
ARHGEF9, IFNAR1, IGSF6, IFNB1, MIPEP, CYP4B1, OR14L1, HFE, PCDHGB3, LMO1, KCTD4, KRTAP3-2, ZNF91, MANBAL, CDCA3, PCDHB6, USP5, OR2L8, ACSF3, PYDC2, BMPER, INTS6L, DNAJC12, ZPBP, RSPH9,
PRDM7, FGFBP2, RPS26, GNG5, FRG2C, CCL18, OR52J3, ATG4C, GRM7, FAM240B, YIPF4, PECAM1, BRD3OS, TMEM71, NAE1, OR2W3, NELL2, OR2L13, INPP1, AK4, MISP3, PDHA2, RXRG, NDEL1, ZDHHC22,
SASH1, SOCS4, TNFAIP6, OTOR, SNRPN, GDA, LARP1B, SLC31A2, MYH1, WFDC10A, GCNA, LRRC2, HMSD, FOXC2, OR4C13, PCDHB15, OR4D9, TTC39C, F5, TCEAL2, OR5P2, IFNAR2-IL10RB, CYP3A5, OCIAD1, ZNF300,
OR7A5, OR7C1, KCTD18, FRRS1, OCLN, OR52I1, PCDHGA11, MEP1B, HSFY1, TAS2R1, FPR2, BRPF3, ATF6, UBE2K, PPP1R2C, ERCC1, H2BW2, GABRR3, KIAA1586, KCTD15, ITGBL1, FAM151B, LRRC28, LCOR, SMC5,
ETAA1, STK11IP, FAM228B, SF3B6, MAP3K4, CXCR1, INSIG2, MRPL47, HAPLN1, DPF2, ANKEF1, GARS1, APOL6, GRIA1, VRK1, OR6C1, MFAP3L, RFC5, EIF3B, OR5D3, TMEM179, DHFR2, ZNF705B, BTN3A3, SGCG,
DRP2, OR51F1, CDH20, ZNF674, OR6K3, FUNDC2, UNC5D, MYEOV, NCOA7, DTX4, CDH26, ITGAX, RPS27A, IDO2, PTP4A1, ZNF713, TAS2R20, TRIM77, PRAMEF5, MUC13, DEFB131B, DKK2, DTWD1, TP63, SCYGR3,
OR4K5, STK35, DBR1, THRSP, SMTN, TTLL4, KCNJ6, PI16, AGO3, SGCA, CEP290, HADH, CLASRP, PLAC1, HSD17B12, MSR1, DEFB103A, OR1L8, TAAR9, ALOX15B, FAM3C, PCDHA7, MMP27, KLRC1, OR6C2,
ZNF90, SMAD1, HLA-A, DEFB107A, SH3BGRL, HMGN5, CST9, RYBP, H2BC9, MMP25, OR14A2, PODN, CCNDBP1, RERGL, OR7D4, GPNMB, SUCLG1, UFL1, COL14A1, OR14K1, GAPT, ERBB2, TRIM49, ZNF99, JHY,
GLIPR1L1, XCL2, AKAP12, TMEM247, CFHR3, RNASE2, TTC36, OR12D3, USP48, TATDN3, SLC35A1, IL21, RAD52, IFNG, LRRC9, MAP2K6, TP53RK, ABCA13, MRGPRX4, ARL13A, CD53, MRPL54, GID8, PMP2, LPCAT2,
KLRF1, TPD52, UGCG, DMTF1, SHOC2, CD40LG, SLC35C1, CHIA, DNAAF19, SPATA31D4, SPATA31D3, OR6C68, KRTAP22-2, DYTN, SEMA3C, B3GLCT, SCRN3, CIRSR, PEX5, ADAM18, CMTR1, ZNF451, OR4D10, H2AC11, OTUB2,
ARK2N, UFC1, TAAR6, ITFG2, OGN, SMIM19, UGT3A1, TDP1, AIMP1, CT47C1, IQCJ, KTN1, CRISP3, TEX101, EBLN2, P2RY10, TRHDE, SCG3, OR10J1, RHOJ, ACAD10, PRKCI, OR5A2, CTSL, DCDC2,
PPIL1, GNLY, TAS2R30, CEP44, ADAM21, SYNJ2BP, GLIPR1L2, ZNF500, TMPRSS11A, KLHL12, MAGED2, MYL4, ABHD10, KIAA0586, SIRPA, TCL1A, BUB1, PGBD1, OR56B1, UBR3, TMEM17, SLC38A1, REG4, TMED9, EIF4EBP2,
ZNF17, OPRM1, LRRTM3, KIF20B, SLMAP, SAMSN1, PER2, OR2A25, UBLCP1, PDXDC1, EPGN, ARTN, SMPDL3B, TEX53, TAS2R10, KLHL15, MRPS35, LUM, OR51V1, PCDHGA4, GTF2E1, SLC25A21, MS4A4A, CLCA1, PRSS58,
F9, MRRF, GNG2, CPLX4, FSHR, FER, LMAN2L, CARD6, SIRPG, OR2T3, MAGED1, GCNT3, MRGPRX3, OTOL1, GALNT5, TEX36, CHGA, BMP10, TYW1B, PLA2G4A, LGALS8, CYP4Z1, PCDHB12, ACKR4, DEFB130B,
CYTH4, MAGEB3, CCDC60, RAVER2, FAM246B, TLR6, RIOK3, TRIM50, FKBP6, UNC45A, ZNF610, CST9L, ZBBX, PSKH2, GPC5, MOG, MTG2, AARS2, TIGIT, GYG1, LIPJ, OR1M1, PSMA6, ANO5, TEX13D,
TTC29, OR10A6, CYB5R2, CRB3, TET1, AP1AR, PRR27, CNIH1, ZNF235, TMEM207, TYRO3, CABCOCO1, ZNF519, PPP2CB, DRD3, SPATA16, ALG9, GTF2H1, ITIH6, MEIOB, HPGDS, ZNF354A, EXOC4, CAPN7, OR2C3,
DPP10, ANXA13, CIPC, KERA, EXOSC8, CCDC169-SOHLH2, ASL, ZNF714, PCDHB3, KRTAP1-4, NME1, OR4C15, RTCB, KRTAP5-2, MCUB, TMEM150B, MYH10, PLEKHO2, KCNJ2, UGT2A2, SHISAL1, CRNN, HBS1L, NUP205, ACSM6,
COPS7A, WASHC2A, WASHC2C, DYRK1A, IFNA6, POU1F1, CFAP73, ZRANB1, SCGB1D1, TAAR8, GPR34, TMEM232, GALNT3, DENR, GPR45, KLRF2, OAZ1, PCSK2, IARS1, DHDDS, HOXA2, RBM48, RNF220, ELK4, GASK1B,
SLC25A26, MBD3L2B, OR11H7, ITFG1, SPATA31D1, COPS2, FUT4, PIWIL4, GDF3, NBDY, NCAM1, MORC1, ZNF800, PLAAT3, CFTR, KRTAP23-1, SLC16A9, SLC2A9, GAGE12B, KRTAP19-8, ZNF215, WDR19, TAAR1, SGMS2, TMEM63B,
OR10G8, CFHR4, GPA33, RNF133, GNL2, PXYLP1, FDX1, OR10A4, SERPINB10, CFHR2, SLC6A2, PAGE2B, GPR15, RAB33B, GPD2, RUNX2, SELENOP, BARHL1, PRRG4, MSH4, OLIG1, CBLIF, CCDC126, TMEM260, KRTAP19-5,
OR14A16, ANXA10, DACT1, ZBTB38, OR13F1, HMGCR, IFNA4, KRTAP20-3, ZNF124, KRTAP9-8, IAPP, CD1E, TNPO1, DUSP28, OR2M2, SLC43A3, MNDA, CNTN6, ENTREP1, OR8D1, OR6S1, SPANXN4, NEUROD4, TMEM209, ZFP2,
BCAS3, OR52N1, USP11, CCDC91, IYD, LGSN, EXOSC3, OR56B2, OR4K1, OR8J3, HHLA2, SPAG1, GJA9, NBPF4, NUP107, MRPS10, F8, OR4D11, TMEM178A, CXCR5, OPRD1, VPS4A, OR52E5, GNG8, FBN2,
CBR1, MLPH, PIN4, SSR1, TPBG, FBXO40, RAB43, H3-3A, KRTAP13-2, WAC, ZNF354C, KCNRG, TCF7L2, PAGE5, CYP2C8, WASH8P, SIN3A, TAFA3, DOLPP1, KDM3A, SLC23A1, SNTG1, PPIG, SHQ1, KCNJ15,
ZEB2, NAT8, DHRS2, TAX1BP1, UGT2A3, CD84, TAS2R16, CISD1, TPD52L1, PNN, RTBDN, SLC2A12, SPATA4, RIOK2, OR2T33, ZBED2, FOXG1, ERI1, AZIN1, INCENP, NFKBID, COL6A3, RPGRIP1L, LGALS3, CLDN10,
MARCKS, ECM1, PDCD6IP, LCE2D, SLC34A2, LRRC30, ARL14EPL, HELT, PRKAR1A, DDHD2, TMEM225, MORF4L2, CREBRF, FAM209A, SUGCT, LBP, CLK4, SYVN1, CCDC15, ZNF22, OR2M5, IFNW1, PRB3, ABI1, NHLH2,
PLEKHB2, DDR1, NFKB2, DNM1L, GOLGA8S, GOLGA8F, TMEM86A, SPDYE13, RAB7A, RAP1B, FRS2, WDR24, NMT1, NUSAP1, MGAM2, FBXL2, CRKL, GHRHR, ATP6V1C1, DLX1, BRMS1L, INPP4A, IGFBP2, ARHGEF26, MACIR,
CCDC152, CNTF, SLC28A2, CLPSL1, CHD1L, FSTL5, SPDYE11, SPDYE12, DMAP1, RGPD4, DAAM2, JAGN1, TMEM35A, VNN2, SPDYE17, ZNF729, OR5B12, TRAPPC11, RWDD4, LRRTM4, RD3L, BNIP2, BTNL8, GET1, PRAMEF20,
ECSIT, ATP10B, TAF5, INTS8, RAB27B, MFSD1, IGFL4, SNX8, PAPPA2, BABAM1, GJA8, OXA1L, OR1L4, HBB, DEFB103B, STIM1, ZNF728, SERPING1, CLEC4G, PPP2R3A, CCN6, NLRP2B, KRT24, HESX1, APPL1,
SPATA21, RECK, LNC-LBCS, LIPF, DCD, CCDC22, OR9G4, FMC1-LUC7L2, SLCO2B1, TRAF1, MBNL1, EVC, GATA4, VKORC1, CNIH4, ZNF804A, FES, SEC24D, TMPRSS4, GALNT1, OR5A1, RPS27, YOD1, LSG1, TAF11,
KRTAP21-3, PTPRQ, ZFP91, OR2W1, CCDC74A, PDE4D, STK4, KCNJ1, GPHB5, OR3A2, RNF138, FITM1, BTLA, SERPINH1, ANO3, SLX4IP, CDKAL1, HOXC4, NPIPB11, RXFP1, HIC2, FKBPL, OR7C2, PCDHB7, A4GNT,
KLHL6, UGT2B7, RSBN1L, DNAJC15, STARD3NL, SH3BP5, TRIM49B, RIPOR1, SERTM2, GBP5, ATP1B3, RFTN2, PPARG, COX15, PALMD, NDUFB5, OR2B2, CDK8, MRPS27, TIPARP, DNAJC18, PPIP5K2, GIN1, HEMK2, NUTM2G,
RPUSD3, PAQR9, WDR36, UGGT1, PRAMEF15, U2SURP, VMA21, ABT1, IFNA13, CFAP77, ITGA1, PELO, AKR1E2, SLITRK2, SLC17A2, EIF1, CALHM4, APBA2, CCDC159, PDE6D, IPO5, OR5I1, CNNM1, OR51M1, WDR76,
MFAP1, SLC2A3, ZNF618, DNAI2, S100A9, CLEC1B, ZFC3H1, SLC10A2, UGT1A7, OR10D3, PRR23E, CSTL1, FAR2, BANP, NPIPB12, APOOL, PNLIPRP1, IZUMO3, IFNA2, SPMIP11, RBM28, ABHD16B, DUSP19, HMCES, BDH1,
SPATA7, ITGAM, POU2AF2, LIMS1, CRYGC, SH2D3C, OR10H2, NEU3, ANKRD33, OR4C3, PHYHD1, PI4KB, PRAMEF12, UGT2B11, HNRNPCL4, RGS3, TCTN2, ORC5, TRIM24, DPH6, SLC1A3, F11R, SCAND1, SDR16C5, CD163,
TXLNB, ABCG1, REG1B, KCNK7, FCRL4, CXCL8, SOAT1, BCO1, LCE1B, ARHGAP10, OR51E1, GTF2I, COQ8A, IFIT1, MS4A5, RRM2, DOK5, OMG, LPXN, MARCHF9, KLF5, FAM186B, OR6B1, NUBPL, ZBTB8A,
ATAD5, TPH2, NF1, CXXC4, ZNF480, SLC22A5, OR52N5, CNOT10, OR4A15, FSBP, TXNDC9, DEFB121, PSMD6, GEMIN2, BCL2L1, AGK, ZNF431, L3MBTL3, NME5, NME4, CCDC184, TNFRSF13B, PIMREG, NCR2, TIMM9,
SUSD1, ZNF397, TMEM139, OR11H4, S100PBP, MRPL40, FAM47C, BZW2, ZNF708, TNFSF15, OTOGL, PRSS37, MAGEC3, ZNF234, MRPS21, TENT2, RNF146, HTR3C, FSD1L, HOXD11, GPR87, SIGLEC16, PSMD7, KLRC3, ZNG1B,
RNASE7, CCDC178, GPX8, NBPF26, NOTCH2NLC, MAP3K4-AS1, GPR85, KCMF1, SLC39A12, UBE3D, MMP10, ZDHHC23, NIPAL3, ATF7IP, EFCAB11, CPNE2, IFNA21, CAPZA2, LINC02893, FABP4, SLC13A1, NCK2, PI4K2A, PSKH1, LMO3,
CBFA2T2, ARMCX5-GPRASP2, POLR3G, OR1S1, PBOV1, FNBP1L, TRIM72, RAB9B, CRY2, PCDHGB5, CLEC16A, CDCA5, VWA2, TMPO, MTMR2, MCM8, PROC, BSPH1, CASP12, MSANTD3, PCDHA12, CFI, CFAP45, EIF4A2, BAG2,
CLDN16, SAP30, SLAIN2, SERPINI2, SPRY2, CNGA1, GUCY1A1, KRTAP3-3, ALPK2, KLRC4, OR8K1, DCPH1, MTERF2, ABCC11, CCDC83, DPH2, MNT, NAA35, DPY19L4, ALAD, CADPS2, OR52D1, YAE1, ZNF701, MUC15,
ZNF66, LYG1, TVP23A, RPE65, GPX6, GJE1, GFI1B, OR2B3, GSTM1, TRIM43B, CSRNP3, HLA-E, NUGGC, HAO1, AMPD2, SHROOM3, SLC40A1, OR9A4, EHD3, CAPN14, ZNF813, KLKB1, DTD1, CASP1, SLAMF7,
NPL, COL9A1, SNX31, IRAG2, IL18RAP, TLR7, IFI35, TIGD6, HMGXB3, RBPJ, OR13H1, FPGS, RBBP8, FZD1, C1D, PATE3, TRAFD1, LAMP5, PLA2G5, HOOK3, S1PR1, PRKD1, SCO1, ANKRD22, CLVS2,
PGCKA1, TUBD1, HTR2A, MFSD11, FKTN, KRTAP6-2, MTFR2, SCAF11, DEFB106A, FNDC3B, AP2B1, NSUN6, ARL5B, SLC35F3, VAMP4, GAS2L3, USP40, LAMA4, KRTAP6-3, GARIN4, DBF4, SLC25A40, LILRB1, DDX47, PLA2G2D,
TDO2, SLC25A31, FXN, PM20D1, IFIT3, VPS39, TRAK2, OR1L3, CALHM6, GABRG2, GLYATL3, LYZL4, MTM1, TMEM106A, OR2AK2, OR8G1, SLC39A10, RMDN1, CPNE3, ZNF766, RBM18, RAB9A, MS4A13, GPR21, PTPN22,
SETD6, COQ7, FHAD1, CPLANE1, ARID5B, LCE1C, TRIML2, ANAPC16, ZC3H15, CD83, SLC5A2, KDM1A, TEX46, CCDC174, CLDN1, DEFA1B, DEFA3, DEFA1, PRDM9, ALDH1L1, ARL8B, MMRN1, USP30, SERPINA2, RUBCNL,
MPHOSPH8, P4HA3, WNT8B, ARL17B, KCNF1, FAM3D, ERC1, DHRS9, AP5M1, PIP4K2C, ZNF331, PPP3R2, PSMA4, KRTAP21-1, SLC25A18, NPIPB3, NPIPB4, SULF1, KAT14, ITGB5, BCKDHB, DDX19A, INTS7, DTL, MAGED4,
NEIL3, SEPTIN2, LRIT3, LINC02268, OSTM1, NR2E1, ERMARD, DYNLT2, CCDC175, OR2B8, SMCP, C2CD4A, TRIM39, SARM1, GNAT2, KLHL4, PSMA7, TMT1A, SAYSD1, CPB2, SEC23A, RPRD1A, TCN1, TTC17, DCN,
CCNB1IP1, CT83, SLC2A14, OR1Q1, ANKUB1, OR10C1, CLIC5, PLCL1, EIF3F, FUNDC1, PIKFYVE, IDH1, CEP126, CPB1, ADIG, ADCYAP1, NIPAL2, CCR8, JAK2, EXOC6B, IFT81, TBC1D2B, TUSC3, RESF1, CD163L1,
SLC37A3, RAB19, CTSS, CCNT2, SLC12A5, RHOBTB3, C1QTNF7, OR51E2, OR51C1, AKR1C3, RRAD, PRKG2, MSS51, TERF1, ZNF383, ZNF585B, CWC27, PGC, GORASP2, HABP2, DEFB105A, PPM1D, ZNF716, SEC23B, OOSP4B,
CUTC, DOP1A, STARD4, FAM149B1, AKR1C8, DLG1, NDUFA8, USP25, AADACL2, RWDD2A, KRTAP4-5, PRMT1, CALM1, LIMS2, COL19A1, ERICH2, FAM177B, ZFPM2, SCEL, KRTAP4-2, SPATA18, HAUS6, NTS, UNC13B, TMEM81,
AHNAK, ANKDD1B, CD200R1L, ZNF396, PPP1R1C, TOM1, DHX9, CDK1, IFTAP, SCN7A, OR5AL1, WASL-DT, OR2J3, FBXO45, KCNV2, FABP7, CCDC47, B4GALT3, TMED3, ZNF547, LRRC39, CCDC192, RBM25, SLC14A1, BTNL2,
KLRB1, CRACR2A, MORF4L1, DUSP22, FFAR3, PCYOX1, NANOS1, TMEM174, ZNF726, OR2A14, MID1IP1, CMTM6, MPZ, CD226, IQCJ-SCHIP1, KRT23, OR10G3, ZPLD1, ADGRF1, CNEP1R1, EPB41L5, MBD3L2, CST8, FOXN3, PCDHA13,
MYL2, OR10G9, HPS6, MPHOSPH6, CRYBA1, AMBP, NXPE1, CCP110, CTSA, ZSCAN21, ACTL6A, CDKN1B, PSMD14, KRTAP20-1, GBA3, ZC3H8, ZNF554, DNAH6, SOX4, NCOA4, SMIM8, IGSF5, MAPK6, FAH, LRRN4,
SLC19A2, ARHGAP11A, OR56B4, PHEX, GNL3, BCO2, OR5W2, MKRN2OS, PDE6H, PRR19, TOM1L1, NLRP8, ZBTB40, DYNLRB2, TMEM254, FGF7, BAAT, ZNF682, MARF1, FGL2, PIAS2, CROT, TCAIM, TAF4B, DDR2,
IPCEF1, STXBP3, ZNF705A, MRPS34, SARS2, CASP8, ZNF735, ZNF160, NDUFB4, HEBP1, GTF2H2C, PCDHGA12, ADAM17, HLA-DQA1, LDHB, NT5C1B-RDH14, AP4S1, SEMG1, KRTAP9-4, CEP85, TMEM94, DNAH11, ANKRD45, OR14C36, ID1,
PPARGC1A, SLC44A2, ZNF93, TMEM100, PTPRD, KRTAP3-1, NNT, WDR17, TLL1, OR6C65, TAAR2, RPL17-C18orf32, CIROP, CADPS, BMAL1, NOL6, AMER3, YAP1, OR14J1, MMP13, RNF43, NDUFB6, DYNAP, SUMF1, BAZ2B,
TOX4, PLEKHA2, FA2H, TLR3, RPN2, DNAH8, ELP4, IMMP1L, HIGD2B, BBS4, OCRL, SLC35E3, TOMM70, PDHX, LCE3C, NCR3LG1, TMEM67, KRTAP21-2, CST7, DHX40, HSD17B13, SIDT1, VIM, SPART, LMTK3,
SLC38A11, SHLD2, SAMD9L, MRGPRX1, MAEA, DERA, GKAP1, UGT1A1, ETDB, KIN, ASB12, RAC2, YKT6, PIK3CG, GDF10, ARID1B, TAFA2, EIF2B2, CHST7, LPAR4, OR8B8, ZNF595, ZNF268, NSD1, FBLN5,
BEST3, RGPD8, KRTAP9-9, EPC1, CCR1, TNS1-AS1, SETSIP, TSC22D2, NPIPB6, OR6N2, AGTR1, ACMSD, ZSCAN5C, TCERG1, B3GALT5, NDP, ZNF770, VN1R1, KIT, TMEM160, ALDH1A1, IVD, ASB17, UBA5, STAC,
RGS5, ASAH2, CCDC7, FSIP1, GBP2, CYP1B1, PXMP2, MALRD1, VPS13A, CLEC2A, KRT26, ZSCAN5B, YPEL5, ZNF214, SMC4, CCT6A, PSPH, HIVEP2, ELMOD2, RGS9BP, FASTKD1, NEK7, NHSL2, ARHGAP29, FIP1L1,
GSTA2, KIR2DL3, OR9I1, PLAC8L1, KIR3DL2, VTA1, CNOT6, GABRP, PPP1R36, OR2T4, SGPP2, DUSP12, B3GALT2, AP1M1, LRIF1, TATDN1, KRTAP13-1, OR52A5, TECTB, SLC6A13, SCYGR7, MAP3K20, MT1A, LMNB1, WASF3,
ACTL7A, PDCD2, CABLES1, MBTPS2, PBRM1, GPATCH2L, CAPNS1, UQCC3, ACVRL1, KCTD5, EFCAB10, TMPRSS11E, VPS25, FADD, DVL3, NUDT1, MRM2, OIT3, PRRC1, ITSN1, TAF11L11, TNRC18, SCAF1, B3GNT4, SUV39H1
